# Calcipotriene-Down Sars-Cov-2-S2-1

Organism: Homo sapiens
Source: Enrichr library Enrichr Users Contributed Lists 2020
Set type: gene lists contributed by users
Resource: https://maayanlab.cloud/Enrichr

Up-regulated or higher (72):
NAPRT, SPNS1, RAVER1, FASTK, DPP3, MID1IP1, SLC52A2, FASN, CD320, PSMD3, SLC52A1, TOMM40, RPS6KB2, SYNGR2, TRIM28, AHCY, MYADM, ALG3, TNFAIP1, FUS, NUDT16L1, POLD2, UBE2S, LMNA, AKT2,
ZDHHC12, LMAN2, RNF126, ZNF703, ACTN1, BLVRB, AURKAIP1, STARD10, PREB, KRT8, TKT, ARPC1B, MRPL12, TWF2, LLGL2, DHCR24, YIF1A, FLNA, CLUH, SRM, CDX2, PRRC2A, SHISA5, CDK2AP2, KRT19,
ARHGDIA, PPP1CA, CAPN1, HSPBP1, JUNB, NFKBIA, DDX49, APRT, THOP1, BTBD2, BAX, JUP, RBM10, MRPL4, PRPF19, ISOC2, TNFRSF12A, ECH1, FSTL3, FTSJ1, BAK1, BCAR1
